Organism: Homo sapiens
Source: Enrichr library ENCODE and ChEA Consensus TFs from ChIP-X
Set type: target genes near binding peaks of a transcription factor in ChIP experiments

Genes (987):
AACS, ABCB8, ABCG4, ABL1, ABT1, ACADM, ACADS, ACBD4, ACKR3, ACOT8, ACOT9, ACP5, ACTB, ACTG1, ACTN1, ADD1, ADGRE5, ADH5, ADIPOR2, ADM, AFMID, AGFG1, AGK, AGPAT5, AJUBA,
AKAP1, AKAP12, AKAP19, AKT1S1, ALYREF, AMOTL2, ANAPC13, ANAPC2, ANKRD10, ANKRD13A, ANKRD33B, ANKRD37, ANKRD6, ANLN, ANP32A, ANP32B, ANXA2, ANXA5, ANXA7, AP1M1, AP2B1, APOBR, APOC1, APOE, AQP5,
ARHGAP1, ARHGAP12, ARHGAP22, ARHGAP28, ARHGEF18, ARID1A, ARID3A, ARL15, ARL4A, ARL5B, ARL8A, ARL8B, ARPC5L, ARTN, ARV1, ASCL2, ASNS, ASS1, ATAD3A, ATF3, ATF4, ATG2A, ATG4D, ATL3, ATOH1,
ATP10D, ATP2A3, ATP5F1E, ATRAID, B3GNT2, B3GNT5, B3GNT7, B4GALT3, B4GALT5, BACE2, BAIAP2, BANP, BBS9, BCAT2, BCCIP, BCKDHA, BCL3, BDNF, BIRC5, BLVRB, BMF, BMP4, BMP8A, BMPER, BNIP3,
BRAT1, BRD9, BRWD1, C12orf57, C19orf67, C2CD2L, C3orf62, C6orf141, C6orf62, C6orf89, C8orf33, CA2, CA5A, CACNB1, CALM3, CALR, CALU, CAMK1D, CAVIN3, CBR3, CBX1, CBX7, CC2D1B, CCDC83, CCHCR1,
CCNL1, CCT4, CCT6A, CD109, CD164, CD55, CD82, CDC42BPB, CDCA7, CDIN1, CDK4, CDK5, CDKL3, CDKN1A, CDKN1C, CDKN2C, CDR2, CENPL, CENPQ, CEP95, CERS2, CERS4, CFAP263, CFAP52, CFAP68,
CFL1, CHCHD4, CHD9, CHMP2A, CHST8, CIAO2A, CIPC, CITED2, CLCN6, CLDN4, CLN3, CLPB, CLPTM1, CLTC, CMC1, CMTM6, CNBP, CNIH3, CNN3, CNOT7, CNOT8, CNPPD1, COBL, COG1, COMT,
COPG2, COPS6, COQ4, CORO1C, COX20, COX5A, CPPED1, CPSF4L, CPT1B, CRABP1, CRB3, CRBN, CREB3, CRIP1, CRIPTO, CRLF3, CRTAP, CRYZL1, CSNK1A1, CSNK1G1, CSNK1G2, CSNK2A1, CSRP1, CST3, CSTB,
CTCF, CTH, CTNNA1, CTNNAL1, CXCL12, CYB5A, CYB5B, CYB5R1, CYP2S1, CYP4F22, CYP4F3, DARS2, DAZAP1, DBF4, DCAF12, DCLK2, DCPS, DCTD, DCTN4, DDAH2, DDX5, DENND2C, DEPDC7, DGKA, DHPS,
DIDO1, DIS3L2, DKKL1, DLL4, DMRT1, DNAJB1, DNAJC22, DPYSL2, DPYSL4, DPYSL5, DRAM2, DSCC1, DSN1, DST, DSTN, DTL, DYNC1H1, DYNC1I2, DYNLT4, DYRK3, EAPP, EBF1, ECH1, ECT2, EDRF1,
EEF1A1, EEF2K, EFNA5, EFNB2, EFNB3, EIF4A1, EIF4A2, EIF4H, EIF5B, ELP1, EMC10, EN2, ENO1, EOGT, EOMES, EPB41L1, EPB41L5, ESRP2, ETF1, ETNK2, EVX1, EVX2, EXOSC5, EZR, F2RL1,
FABP5, FAF1, FANCG, FBXL19, FBXL8, FBXO15, FBXO27, FBXO31, FBXO39, FCHO2, FDPS, FERRY3, FEV, FGFR3, FLRT2, FMC1, FN1, FOS, FOXA3, FOXB1, FOXD3, FOXF1, FSCN1, FUBP3, FXYD4,
FYRD1, FZD10, FZD2, GABARAP, GABARAPL2, GABBR1, GAPDH, GATA2, GATAD2A, GBX2, GFER, GFRA2, GGA2, GID8, GIPC1, GIT2, GLTP, GNAO1, GNB2, GNPDA1, GOT1L1, GPA33, GPC1, GPD1L, GPRC5A,
GPX1, GRPEL2, GRSF1, GSC, GSE1, GSX1, GSX2, GTF2A1, GTF2I, GTF3C6, GTPBP6, H1-1, H1-2, H1-3, H2AC8, H2BC14, H2BC15, H2BC8, H3C1, H3C10, H3C11, H3C4, H3C8, H4C1, H4C12,
H4C4, H4C6, H4C8, HAGH, HAND1, HAND2, HAS3, HCFC1, HCK, HDLBP, HELZ, HERC4, HEXB, HEXIM1, HEY2, HIC2, HINFP, HINT1, HIPK2, HNF1B, HNRNPA1, HNRNPA2B1, HNRNPDL, HNRNPH1, HNRNPU,
HOOK2, HOXA1, HOXA13, HOXA9, HOXB13, HOXB4, HOXB5, HOXC12, HOXC13, HOXC6, HOXC8, HOXD10, HPS3, HS3ST3B1, HS6ST1, HSD17B11, HSP90AB1, HSPA2, HSPA9, HYPK, ICA1, ICMT, ID2, IER2, IFITM1,
IFITM2, IFRD1, IFRD2, IFT140, IFT46, IGF2, IGF2BP3, IGFBP5, IGSF9, IL6ST, IRAK3, IRF2BPL, IRF6, IRF9, IRGQ, IRX5, ISLR2, ITGB3BP, ITPK1, ITPKA, ITPR3, JADE2, JAM2, JARID2, JPT1,
JUNB, JUND, KAT14, KATNAL1, KATNB1, KCNS3, KCTD9, KDM5B, KDSR, KIF1B, KIF26B, KLF16, KLF2, KLF3, KLF4, KLF5, KLF9, KLHDC3, KLHL2, KRABD3, KRTCAP2, LACTB2, LAPTM4A, LASP1, LDB1,
LEFTY1, LEFTY2, LEPROT, LFNG, LGALS3, LGI4, LHB, LHX5, LIG1, LIMK1, LMX1B, LNPEP, LRATD1, LRPPRC, LRRC1, LRRC2, LRRC34, LRRC61, LRRFIP1, LRSAM1, LSM12, LSM4, LUC7L2, LZTS2, MAD1L1,
MAD2L2, MAFB, MAP1B, MAP1LC3B, MAP6, MAPT, MARS1, MARS2, MAST1, MATCAP1, MBOAT7, MCEE, MCL1, ME2, MED4, MEF2D, MESD, METTL16, METTL4, MFN2, MFSD2A, MICU2, MIDN, MIEN1, MIF,
MINDY1, MIS18BP1, MKRN1, MLLT11, MLLT6, MNMIP1, MNT, MOV10, MPC1, MPC2, MPHOSPH10, MPLKIP, MREG, MRPL1, MRPS18B, MSH5, MSH6, MSN, MSX1, MSX2, MTFR1, MTHFR, MTSS1, MUS81, MVB12A,
MYB, MYBBP1A, MYBL1, MYBL2, MYC, MYCBP, MYCL, MYNN, NABP1, NAE1, NANOG, NANOS3, NBL1, NCAPD2, NDEL1, NDRG1, NDRG2, NDUFS7, NEFL, NEK2, NEK7, NELFB, NEURL1, NFATC3, NFATC4,
NFYC, NGFR, NID2, NKX1-2, NKX2-2, NMT2, NNAT, NOTCH1, NOTCH4, NPR3, NPTXR, NRP2, NSMCE2, NUAK2, NUF2, NUP160, NUTF2, NVL, NXPH4, OGT, OLIG2, OPA3, OPLAH, OPN3, ORAI3,
OSR2, OTX2, OXCT1, PA2G4, PAICS, PAK1IP1, PARP1, PARP6, PAWR, PAX6, PCBP1, PCMTD1, PCNA, PDE12, PDE4DIP, PDE8A, PDGFA, PDGFRA, PDIK1L, PDK1, PDLIM5, PDXDC1, PEX12, PGLS, PHC1,
PHETA1, PHF23, PHYH, PHYKPL, PICK1, PIDD1, PIGZ, PIM1, PINX1, PIP4P1, PIPOX, PIRT, PKM, PKN3, PLCB3, PLEC, PLEKHF2, PLEKHG2, PLEKHG3, PLEKHH3, PLIN3, PLXNB1, PMP22, PMVK, PNPLA2,
POFUT2, POLR1E, POLR3B, POU2F1, POU5F1, PPIA, PPIB, PPIL1, PPL, PPP1R10, PPP1R12A, PPP1R14A, PPP1R14B, PPP1R15B, PPP1R35, PPP2R5B, PRDX1, PRELID2, PRKAB1, PRODH, PROKR2, PRPH, PRR11, PRUNE1, PTBP1,
PTCH2, PTMA, PTOV1, PTPN6, PTPRJ, PWWP2B, PYCARD, PYGO2, PYM1, QRICH1, RAB3D, RAB8B, RABIF, RACK1, RAD9A, RALB, RALBP1, RANBP17, RANGAP1, RAP2A, RAPGEF6, RARG, RASGRP2, RASSF1, RAX,
RBBP5, RBM14, RBM38, RBMX, RCBTB1, RCN1, RDX, REEP3, RELL1, RFC1, RGMA, RGS20, RHEB, RHOF, RIF1, RIMOC1, RIOK2, RIPK1, RIPK3, RLIM, RNASEH2B, RNF13, RNF14, RNF167, RNF207,
RNMT, ROR2, RPL10, RPL12, RPL13A, RPL19, RPL21, RPL22, RPL23, RPL37, RPL41, RPL5, RPL7A, RPL8, RPP25, RPS11, RPS15A, RPS19, RPS2, RPS25, RPS5, RPS6KA1, RPS8, RPSA, RTEL1,
RTN1, RUSC2, RWDD1, RYBP, S1PR3, SACM1L, SALL1, SASH3, SATB2, SCO1, SCUBE3, SDF4, SDR9C7, SEC13, SEC14L1, SELENOH, SELENOV, SENP5, SERINC1, SERPINB5, SERTAD2, SET, SETD5, SETD6, SF3B1,
SF3B6, SFRP1, SFXN3, SGCB, SGK1, SGO1, SGTB, SH2B1, SH3GL1, SHCBP1L, SHF, SIAH1, SIX1, SIX2, SIX3, SKA2, SKIDA1, SLBP, SLC12A4, SLC12A7, SLC12A8, SLC13A2, SLC18A3, SLC1A1, SLC1A5,
SLC22A4, SLC25A1, SLC25A23, SLC25A25, SLC25A39, SLC25A4, SLC2A3, SLC35G1, SLC38A2, SLC3A2, SLC44A1, SLC4A2, SLC52A3, SLC5A6, SLC66A3, SLC6A7, SLC8B1, SLX1B, SLX4IP, SMCR8, SMG7, SNAI1, SNAPC3, SNUPN, SNX10,
SOCS2, SOCS3, SORCS2, SOS1, SOX12, SOX15, SOX18, SOX2, SP1, SPINT1, SPMAP1, SPP1, SPRY2, SPRY4, SPRYD3, SPSB1, SQLE, SRD5A3, SRRM4, SSNA1, ST14, STAT6, STK11IP, STK32A, STK35,
STK40, STMN1, STMN2, STOML1, STXBP2, SUGP2, SULF2, SUMF2, SUMO2, SUN1, SUN2, TAGLN2, TAPBP, TBC1D13, TBC1D17, TBL1X, TBL1XR1, TBX2, TBX20, TBX3, TCEA1, TCEA2, TCEA3, TCEANC, TCF19,
TCF3, TCL1A, TCP11, TDH, TEAD2, TEDC1, TENT4A, TFAP2A, TFAP2C, TFCP2L1, TGIF1, THOC1, THRAP3, THUMPD1, TIGAR, TIMM21, TIPRL, TLCD1, TLE6, TLNRD1, TMC6, TMC8, TMEM125, TMEM131, TMEM132E,
TMEM177, TMEM209, TMEM230, TMEM231, TMEM41B, TMEM50A, TMEM63C, TMEM65, TMEM74, TMOD3, TNFAIP1, TOB2, TOMM7, TOP3A, TOR2A, TP53, TPD52, TPM4, TPPP3, TPT1, TRADD, TRIM25, TRIM27, TRIM28, TRIM35,
TRIM46, TRIM59, TRIM7, TRIP13, TRIP4, TRMO, TRUB2, TSEN34, TSPAN9, TSPO, TUBA1B, TUBA1C, TUBB, TUBB2A, TUBB2B, TUBB3, TUBB4B, TXN, TXNDC17, TXNDC9, TXNIP, TYW5, U2SURP, UBB, UBE2D3,
UBE2O, UCK2, UCP2, UHRF1, UNC13A, UNC13D, USE1, USF2, USP10, USP22, UTF1, UVRAG, VASP, VAT1, VCPIP1, VEGFC, VGF, VPS37A, WDR83, WEE1, WNT1, WNT6, WNT7B, WNT8A, XBP1,
XPO1, YWHAG, YWHAH, YWHAQ, YWHAZ, ZBTB37, ZBTB44, ZBTB5, ZBTB7A, ZC3H12A, ZCCHC7, ZFAND2A, ZFP36, ZFP36L1, ZFP41, ZFP42, ZIC3, ZIC5, ZMIZ1, ZNF251, ZNF296, ZNF367, ZNF408, ZNF428, ZNF503,
ZNF524, ZNF536, ZNF566, ZNF655, ZNF687, ZNF704, ZNF76, ZNHIT2, ZNRF1, ZNRF2, ZSCAN10, ZSCAN21

Gene list: KLF4_CHEA
